DNA binding, bending
Aspergillus nidulans FGSC A4, Gene Ontology annotations

The activity of binding selectively and non-covalently to and distorting the original structure of DNA, typically a straight helix, into a bend, or increasing the bend if the original structure was intrinsically bent due to its sequence.

Identifier: GO:0008301
Synonyms: DNA bending activity; DNA bending involving DNA binding
Parent terms: is a DNA binding
Child terms with annotated genes: non-sequence-specific DNA binding, bending (1)
Aspect: molecular function
Evidence codes: IEA electronic annotation

Genes annotated directly (1):
- MAT1 (protein MAT1): enables, IEA

Further genes annotated to more specific terms (1):
- ANIA_02487 (actin-related protein ARP5)
